Gene list: pias3
Organism: Homo sapiens
Source: Harmonizome dataset GeneRIF Biological Term Annotations
Set type: biological term
Association: gene-biological term associations from literature-supported statements describing functions of genes
Measurement: association by literature curation
protein inhibitor of activated STAT, 3. This gene encodes a member of the PIAS [protein inhibitor of activated STAT (signal transducer and activator of transcription)] family of transcriptional modulators. The protein functions as a SUMO (small ubiquitin-like modifier)-E3 ligase which catalyzes the covalent attachment of a SUMO protein to specific target substrates. It directly binds to several transcription factors and either blocks or enhances their activity. Alternatively spliced transcript variants of this gene have been identified, but the full-length nature of some of these variants has not been determined. [provided by RefSeq, Jul 2008] (NCBI Entrez Gene Database, 10401)

Genes (24):
- AR (androgen receptor)
- ATF1 (activating transcription factor 1)
- ERBB4 (erb-b2 receptor tyrosine kinase 4)
- ESR1 (estrogen receptor 1)
- ETV6 (ETS variant transcription factor 6)
- FTMT (ferritin mitochondrial)
- GATA1 (GATA binding protein 1)
- IFNG (interferon gamma)
- IL12A (interleukin 12A)
- NCAM1 (neural cell adhesion molecule 1)
- NR1I2 (nuclear receptor subfamily 1 group I member 2)
- PIAS1 (protein inhibitor of activated STAT 1)
- PIAS3 (protein inhibitor of activated STAT 3)
- RELA (RELA proto-oncogene, NF-kB subunit)
- SMAD3 (SMAD family member 3)
- SOCS3 (suppressor of cytokine signaling 3)
- STAT3 (signal transducer and activator of transcription 3)
- TP53 (tumor protein p53)
- TRIM32 (tripartite motif containing 32)
- TRIM8 (tripartite motif containing 8)
- UBE2I (ubiquitin conjugating enzyme E2 I)
- VIM (vimentin)
- ZFHX3 (zinc finger homeobox 3)
- ZMIZ2 (zinc finger MIZ-type containing 2)
